Organism: Homo sapiens
Source: Enrichr library BioPlex 2017
Set type: proteins that physically interact with the named protein or belong to its complex
Resource: http://bioplex.hms.harvard.edu/

Genes (86):
- ARFGAP1 (ARF GTPase activating protein 1)
- ARFGEF3 (ARFGEF family member 3)
- ARMCX3 (armadillo repeat containing X-linked 3)
- ASIC4 (acid sensing ion channel subunit family member 4)
- ASPHD2 (aspartate beta-hydroxylase domain containing 2)
- ATP12A (ATPase H+/K+ transporting non-gastric alpha2 subunit)
- BZW1 (basic leucine zipper and W2 domains 1)
- BZW2 (basic leucine zipper and W2 domains 2)
- C19orf25 (chromosome 19 open reading frame 25)
- CDK5RAP3 (CDK5 regulatory subunit associated protein 3)
- CISD2 (CDGSH iron sulfur domain 2)
- CKAP5 (cytoskeleton associated protein 5)
- COMMD3 (COMM domain containing 3)
- CSE1L (chromosome segregation 1 like)
- DAB2IP (DAB2 interacting protein)
- DCUN1D5 (defective in cullin neddylation 1 domain containing 5)
- DDRGK1 (DDRGK domain containing 1)
- DEGS1 (delta 4-desaturase, sphingolipid 1)
- EIF2B3 (eukaryotic translation initiation factor 2B subunit gamma)
- EIF2B4 (eukaryotic translation initiation factor 2B subunit delta)
- EIF2B5 (eukaryotic translation initiation factor 2B subunit epsilon)
- ERICH5 (glutamate rich 5)
- FAM114A2 (family with sequence similarity 114 member A2)
- FASTKD4 (FASTK mitochondrial RNA regulator 4)
- GBF1 (golgi brefeldin A resistant guanine nucleotide exchange factor 1)
- GHDC (GH3 domain containing)
- GLMN (glomulin)
- GNA13 (G protein subunit alpha 13)
- GNB2 (G protein subunit beta 2)
- GNB4 (G protein subunit beta 4)
- GNPAT (glyceronephosphate O-acyltransferase)
- GPD2 (glycerol-3-phosphate dehydrogenase 2)
- HCCS (holocytochrome c synthase)
- HEATR3 (HEAT repeat containing 3)
- IPO11 (importin 11)
- IPO7 (importin 7)
- IPO9 (importin 9)
- KIF14 (kinesin family member 14)
- KNTC1 (kinetochore associated 1)
- MIGA1 (mitoguardin 1)
- MMS22L (MMS22 like, DNA repair protein)
- MPZL1 (myelin protein zero like 1)
- MTCH2 (mitochondrial carrier 2)
- MTOR (mechanistic target of rapamycin kinase)
- MZT2B (mitotic spindle organizing protein 2B)
- NOP9 (NOP9 nucleolar protein)
- NR2F2 (nuclear receptor subfamily 2 group F member 2)
- NRAS (NRAS proto-oncogene, GTPase)
- NUP155 (nucleoporin 155)
- NUP160 (nucleoporin 160)
- PBXIP1 (PBX homeobox interacting protein 1)
- PCYT1A (phosphate cytidylyltransferase 1A, choline)
- PI4K2A (phosphatidylinositol 4-kinase type 2 alpha)
- PPP2R5E (protein phosphatase 2 regulatory subunit B'epsilon)
- PRAF2 (PRA1 domain family member 2)
- PWP2 (PWP2 small subunit processome component)
- RAB9B (RAB9B, member RAS oncogene family)
- RABGAP1 (RAB GTPase activating protein 1)
- RANBP6 (RAN binding protein 6)
- RAP1B (RAP1B, member of RAS oncogene family)
- RBM14-RBM4 (RBM14-RBM4 readthrough)
- RDH14 (retinol dehydrogenase 14)
- RINT1 (RAD50 interactor 1)
- RRP1 (ribosomal RNA processing 1)
- SAAL1 (serum amyloid A like 1)
- SGPL1 (sphingosine-1-phosphate lyase 1)
- STAG1 (STAG1 cohesin complex component)
- STAT3 (signal transducer and activator of transcription 3)
- TBC1D15 (TBC1 domain family member 15)
- THADA (THADA armadillo repeat containing)
- TMEM147 (transmembrane protein 147)
- TMEM222 (transmembrane protein 222)
- TMEM38B (transmembrane protein 38B)
- TMEM68 (transmembrane protein 68)
- TNPO2 (transportin 2)
- TNPO3 (transportin 3)
- TTYH3 (tweety family member 3)
- TUBGCP2 (tubulin gamma complex component 2)
- UFL1 (UFM1 specific ligase 1)
- USP22 (ubiquitin specific peptidase 22)
- USP30 (ubiquitin specific peptidase 30)
- VAMP3 (vesicle associated membrane protein 3)
- WDR3 (WD repeat domain 3)
- XPO4 (exportin 4)
- XPO7 (exportin 7)
- ZWILCH (zwilch kinetochore protein)

Gene set: TMEM206
